Organism: Homo sapiens
Source: Orphanet rare diseases and associated genes

Associated genes (1):
- SF3B4 (splicing factor 3b subunit 4): disease-causing germline mutation(s) (loss of function), PMID:27642715

Disease: Acrofacial dysostosis, Rodríguez type
A rare, severe, multiple congenital anomalies syndrome characterized by severe mandibular hypoplasia, upper limb phocomelia with oligodactyly, absent fibula, and a number of additional skeletal (hypoplastic scapula and ischii, 11 ribs, clubfeet), facial (hypertelorism, hypoplastic supraorbital ridges, wide nasal bridge, microtia with low-set ears) and variable internal organ abnormalities (including arhinencephaly, hypolobulated lungs, and congenital cardiac defects), which usually lead to perinatal death. Surviving patients show features similar to Nagel syndrome.
Identifier: ORPHA:1788
Parent terms: is a Acrofacial dysostosis; is a Branchial arch or oral-acral syndrome; is a Multiple congenital anomalies/dysmorphic syndrome-intellectual disability; is a Genetic multiple congenital anomalies/dysmorphic syndrome-intellectual disability; is a Genetic branchial arch or oral-acral syndrome
